PMC3040305-10585 2010 9367 MOESM1 ESM.xls-Suppl Table S3 - TranscriptVenn-TZ Up
Homo sapiens, Enrichr library Rummagene signatures

Study: PMC3040305
Set type: gene sets mined from supplementary tables of open-access papers
Resource: https://rummagene.com/

Labelled up (70):
ADAMTS6, ADTRP, ALDH2, AMPD2, AOX1, BCL11A, CAP2, CAPRIN2, CDK14, CDKN2A, CDKN2B, CGB1, CGB2, CGB3, CGB5, CGB7, CGB8, CHST11, CLDN11, COL5A2, CPEB2, CYLD, DST, DTNA, EFNB3,
EPHA4, FBLIM1, FBXO32, FHL3, G0S2, GPC1, H2AC4, H2AC8, H3C13, H3C14, H3C15, H3C2, HS3ST3B1, ITGA5, KCNJ15, KDM7A, KLRC1, KLRC4, LHB, LPAR5, MICAL1, MICALL1, MYH10, MYLK, MYRF,
PCDH9, PCDHB14, PCNX1, PLXDC2, PTHLH, RASGRP1, REL, SH2B3, SLC31A2, SNRPN, SNURF, SPEG, STX2, THBS2, THBS3, TLE1, TMEM268, TPST2, TSGA10, ZNF569
